Gene list: cellular response to leptin stimulus
Species: Homo sapiens
Database: Harmonizome dataset GO Biological Process Annotations 2025
Description: Any process that results in a change in state or activity of a cell (in terms of movement, secretion, enzyme production, gene expression, etc.) as a result of a leptin stimulus. Leptin is a hormone manufactured primarily in the adipocytes of white adipose tissue, and the level of circulating leptin is directly proportional to the total amount of fat in the body. It plays a key role in regulating energy intake and energy expenditure, including appetite and metabolism. (Gene Ontology, GO_0044320)
Link: http://amigo.geneontology.org/amigo/term/GO:0044320
Set type: biological process
Association: gene-biological process associations from curated gene annotations
Measurement: association by literature curation

Genes (8):
LEP, LEPROT, MAP4K2, MT3, NR4A3, SIRT1, STAT3, UGCG
